Organism: Homo sapiens
Source: ChEA3 tissue library, lymphatic
Content: genes co-expressed with the factor in samples of this tissue

Co-expressed genes (300):
CEP192, KDM7A, RHOT1, ZNF180, LHX4, PSMD10P1, NONOP2, ARFGEF2, RP11-573M3.3, ZNF284, IGKV1D-16, TUBB4BP2, RBBP8P1, TRAJ30, NECAP1, CLEC9A, HMGN1P36, PPM1D, MAPK6P3, AP000662.9, RP11-212D19.5, RP5-1073F15.1, RP4-673D20.5, RP11-417N10.5, AC016894.1,
KLF3P1, BNIP3P27, MYL12BP2, RP1-223H12.5, PIK3CB, SDHDP2, MIPEPP1, RPL26P35, NUCLEOLINP1, AANAT, RP11-142L1.3, NDUFA8P1, CD84, RP11-544M22.3, CHST10, AC006195.2, GAPDHP62, MTNR1B, RP11-378G13.2, RP11-383F6.1, AC062016.2, TBX4, RP11-883G10.1, EIF2S2P5, RP11-109M19.4,
CYCSP32, KRT8P34, RP11-383J24.2, TRAJ4, RP5-1022E24.6, TRAJ17, PIWIL2, IFNA5, FAM193A, MKI67P1, PXT1, RP11-807E13.2, RPL7AP10, ZNF519P4, AP001258.5, RP11-491H9.4, CTB-10G5.1, FRAT1, RPS4XP14, MTND4P23, LTV1P1, ENPP7P8, UBE2CP2, CLN6, PLSCR2,
SUSD4, NUBP1, EBAG9P1, RP11-588L15.1, ZNF681, PTH2R, PRMT8, POU5F1P6, RP11-30L15.4, RP11-684B2.3, ZNF92, TRAV8-6, CLDN20, AC013267.1, RP11-314N13.10, FAM221B, OR52U1P, RP4-631H13.6, AC010522.1, CTD-3116E22.6, SNRPGP4, RPS20P15, CNKSR1, AL355480.2, ARHGAP19-SLIT1,
IGSF9B, RP11-15P13.1, RP11-300D11.3, CTC-308K20.4, RPL12P18, TRAJ8, RP11-428L21.2, RP11-829H16.5, OR10AE1P, KCTD18, RP11-327P2.7, FAM228A, RP11-708L7.9, AL590762.11, AL132640.1, RP11-545M17.2, CTBP2P4, GS1-124K5.10, RPL23AP35, STX8P1, RP11-114G11.3, CTC-512J12.7, RP11-322D14.1, CTD-2623N2.3, FAM197Y6,
RP11-96O20.4, PLEKHD1, CYCSP55, ATP13A3, CTBP2P6, HSF5, RPL34P6, SRSF12, ART1, IGKV3D-20, CLIP1, ZNF365, CDH10, CCDC62, AMT, RP11-420K14.3, OR7E115P, RP11-1109M24.14, RGS17P1, MTND3P1, RAPSN, SMTNL1, RP11-792A8.3, RPS3P2, UPF3AP3,
GDPD4, RP11-718B12.5, AC079248.1, CH17-60O17.11, IGHVII-44-2D, SUN3, AGGF1P8, RP1-272E8.1, RP1-37M3.8, PAPOLG, RP11-46H11.2, TLK1, BCLAF1P2, DNAI3, RP11-712B9.6, RP11-692M12.5, RLIMP1, TRAV13-2, CEP120, RP3-342P20.2, ZBTB21, CTHRC1P1, SDE2, VEZF1, TRAJ3,
PPP1R13B, ACRBP, RP11-77K12.7, OFCC1, AC073657.1, PABPC1P3, AL596220.1, DCT, MGAT4EP, MKRN2, NSD3, SLC18A1, RP11-438J1.1, VRTN, DUSP28, TRAJ10, GIT1, ST6GALNAC2, HNRNPA1P3, RAB7B, RP11-29H23.5, ASLP1, AL645728.1, ZNF24, OR7E128P,
TENT4B, TRAV5, MYL7, CTD-2349B8.1, AC008746.5, NDUFB5P1, FRMD7, NDUFB8P2, RP11-428G5.7, RP3-391O22.3, ZG16, SERPINB7, PAIP1P1, ZNF815P, RP5-837O21.2, FOXI3, BBIP1, CRYGS, RP11-166O4.4, SERPINE3, RPL7P41, RPS17P5, ZNF721, ANKRD46, ZCCHC7,
CHRNB1, OR8S1, RP11-182I10.1, CYP2B7P, CHRNB3, RP11-478C6.4, HMGB1P14, GPR25, OR7A17, RP11-406H23.5, RP11-267N12.2, ZFP69B, IGKV1D-27, RPL35P2, AC008522.1, RP11-423E7.1, TMED11P, CTD-2370N5.3, AC011742.3, AMD1P4, SETP6, ECT2L, BTRC, AL353662.1, CTD-2262B20.1,
RNF111, ZNF562, ZBTB6, STK31, SIMC1, RPS15AP10, GJB2, EIF4A2P2, RP11-668G10.2, PSG3, AC004824.1, AC004824.2, AC107081.1, FTLP10, RP11-386I23.1, FITM1, HYKK, ZNF85, CNTN6, SAXO4, RP3-468K18.6, RP1-27O5.3, NSRP1P1, RP11-401N16.2, ALOX12P1,
DYRK1A, RP11-368M16.3, VILL, FARP2, AK3P3, REV1, ATP6V0A2, IL1A, FNDC3CP, HEATR6, AMBN, SLC5A5, CTC-359D24.3, RBMY2FP, HTR1DP1, PNLIPP1, AL356289.1, CLN8, AP000936.1, MEGF11, GID4, MTOR, RP11-457M11.6, ZNF93, ZNF175

Transcription factor: GPBP1L1 (GC-rich promoter binding protein 1 like 1)
